Adenoma
Homo sapiens, Harmonizome dataset DISEASES Curated Gene-Disease Association Evidence Scores 2025

A neoplasm arising from the epithelium. It may be encapsulated or non-encapsulated but non-invasive. The neoplastic epithelial cells may or may not display cellular atypia or dysplasia. In the gastrointestinal tract, when dysplasia becomes severe it is sometimes called carcinoma in situ. Representative examples are pituitary gland adenoma, follicular adenoma of the thyroid gland, and adenomas (or adenomatous polyps) of the gastrointestinal tract.. A neoplasm arising from the epithelium. It may be encapsulated or non-encapsulated but non-invasive. The neoplastic epithelial cells may or may not display cellular atypia or dysplasia. In the gastrointestinal tract, when dysplasia becomes severe it is sometimes called carcinoma in situ. Representative examples are pituitary gland adenoma, follicular adenoma of the thyroid gland, and adenomas (or adenomatous polyps) of the gastrointestinal tract. (Experimental Factor Ontology, EFO_0000232)

Set type: disease
Association: gene-disease associations by integrating evidence from manual literature curation
Measurement: association by literature curation

Genes (1):
- PRL (prolactin)
